Set: PMC10945197__F1
Species: Homo sapiens
Database: Harmonizome dataset PFOCR Pathway Figure Associations 2024
Description: Function and mechanism of exosomes derived from different cells as communication mediators in colorectal cancer metastasis (Pathway Figure Optical Character Recognition, )
Study: PMC10945197
Link: https://pfocr.wikipathways.org/figures/PMC10945197__F1.html
Set type: pathway
Association: protein-pathway associations extracted from figures in published literature
Measurement: association by literature curation

Genes (9):
- RHOA (ras homolog family member A)
- PTEN (phosphatase and tensin homolog)
- SMAD3 (SMAD family member 3)
- CDC42 (cell division cycle 42)
- ZBTB4 (zinc finger and BTB domain containing 4)
- MTOR (mechanistic target of rapamycin kinase)
- FUT4 (fucosyltransferase 4)
- MSI1 (musashi RNA binding protein 1)
- CXCL12 (C-X-C motif chemokine ligand 12)
